Organism: Homo sapiens
Source: Harmonizome dataset CCLE Cell Line Gene Mutation Profiles
Set type: cell line
Association: gene-cell line associations by mutation of gene in cell line
Measurement: gene mutation by hybrid capture sequencing

Genes (65):
SMURF2, TRPS1, PTPRD, VEGFC, EPHA6, MAPKBP1, TP53, PDE4DIP, EPHA5, FLI1, ADAM28, XPO4, CDK11B, TEC, ROR2, PRKDC, THRAP3, COQ8A, BCL3, CLTCL1, RPS6KL1, STK31, BCKDK, AAK1, CIT,
SPEN, WNK4, NPR1, NLRP3, CEP43, NR1H2, CDK10, SLC6A8, TLK1, FGFR3, BIRC5, MAP3K14, FANCA, PAX3, CACNB2, CREB3L2, ANAPC5, ILK, ARAF, PTK7, TNFAIP3, MAP3K1, KAT6A, MARS1, RPS6KA5,
FBN1, AKAP12, NEK3, TRIM33, DMPK, CAMK2A, MAPKAPK3, RAD50, MAML3, FN1, RECQL4, DGKB, KSR2, NCAM1, BRD2

Gene set: SUPT11
cell line derived from haematopoietic_and_lymphoid_tissue (Cancer Cell Line Encyclopedia)
